Organism: Rattus norvegicus
Source: Gene Ontology annotations
Aspect: biological process
Evidence codes: EXP inferred from experiment; IBA biological aspect of ancestor; IDA direct assay; IEA electronic annotation; IEP expression pattern; IMP mutant phenotype; ISO sequence orthology

Genes annotated directly (22):
- Nedd4 (NEDD4 E3 ubiquitin protein ligase): involved in, IDA (occurs in glutamatergic synapse; occurs in hippocampal formation) PMID:21148011; IEP (occurs in glutamatergic synapse; occurs in hippocampal formation) PMID:21148011; IMP (occurs in glutamatergic synapse; occurs in hippocampal formation) PMID:21148011
- Rala (RAS like proto-oncogene A): involved in, EXP (occurs in Schaffer collateral - CA1 synapse) PMID:19823667; EXP (occurs in hippocampal formation) PMID:19823667; IDA (occurs in Schaffer collateral - CA1 synapse) PMID:19823667; IDA (occurs in hippocampal formation) PMID:19823667; 2 more
- Iqsec1 (IQ motif and Sec7 domain ArfGEF 1): involved in, IMP PMID:26884337; IBA; ISO
- Lpar1 (lysophosphatidic acid receptor 1): involved in, EXP (occurs in GABA-ergic synapse; occurs in medulla oblongata) PMID:25996636; IDA (occurs in GABA-ergic synapse; occurs in medulla oblongata) PMID:25996636; IEP (occurs in GABA-ergic synapse; occurs in medulla oblongata) PMID:25996636; IMP (occurs in GABA-ergic synapse; occurs in medulla oblongata) PMID:25996636
- Syne1 (spectrin repeat containing nuclear envelope protein 1): involved in, IDA (occurs in glutamatergic synapse; occurs in hippocampal formation) PMID:15541315; IEP (occurs in glutamatergic synapse; occurs in hippocampal formation) PMID:15541315; IMP (occurs in glutamatergic synapse; occurs in hippocampal formation) PMID:15541315; IMP PMID:24191017
- Hpca (hippocalcin): involved in, IDA (occurs in glutamatergic synapse; occurs in hippocampal formation) PMID:20852624; IMP (occurs in glutamatergic synapse; occurs in hippocampal formation) PMID:20852624
- Drd3 (dopamine receptor D3): involved in, EXP (occurs in GABA-ergic synapse; occurs in striatum) PMID:16510729; IDA (occurs in GABA-ergic synapse; occurs in striatum) PMID:16510729; IEP (occurs in GABA-ergic synapse; occurs in striatum) PMID:16510729
- Hap1 (huntingtin-associated protein 1): involved in, IDA (occurs in GABA-ergic synapse; occurs in hippocampal formation) PMID:15310851; IEP (occurs in GABA-ergic synapse; occurs in hippocampal formation) PMID:15310851; IMP (occurs in GABA-ergic synapse; occurs in hippocampal formation) PMID:15310851
- Sirt2 (sirtuin 2): involved in, EXP (occurs in glutamatergic synapse; occurs in hippocampal formation) PMID:28793258; IDA (occurs in glutamatergic synapse; occurs in hippocampal formation) PMID:28793258; IEP (occurs in glutamatergic synapse; occurs in hippocampal formation) PMID:28793258; IMP (occurs in glutamatergic synapse; occurs in hippocampal formation) PMID:28793258
- Iqsec2 (IQ motif and Sec7 domain ArfGEF 2): involved in, IBA
- Usp46 (ubiquitin specific peptidase 46): involved in, IDA (occurs in glutamatergic synapse; occurs in hippocampal formation) PMID:26077708; IEP (occurs in glutamatergic synapse; occurs in hippocampal formation) PMID:26077708; IMP (occurs in glutamatergic synapse; occurs in hippocampal formation) PMID:26077708
- Tamalin (trafficking regulator and scaffold protein tamalin): involved in, IBA; IEA; ISO
- Pacsin1 (protein kinase C and casein kinase substrate in neurons 1): involved in, IDA (occurs in glutamatergic synapse; occurs in hippocampal formation) PMID:16617342; IMP (occurs in glutamatergic synapse; occurs in hippocampal formation) PMID:16617342; IDA (occurs in glutamatergic synapse; occurs in hippocampal formation) PMID:23918399; IMP (occurs in glutamatergic synapse; occurs in hippocampal formation) PMID:23918399
- Rnf34 (ring finger protein 34): involved in, IDA (occurs in GABA-ergic synapse; occurs in hippocampal formation) PMID:25193658; IMP (occurs in GABA-ergic synapse; occurs in hippocampal formation) PMID:25193658
- Mdm2 (MDM2 proto-oncogene): involved in, EXP (occurs in glutamatergic synapse; occurs in hippocampal formation) PMID:14642282; IDA (occurs in glutamatergic synapse; occurs in hippocampal formation) PMID:14642282; IMP (occurs in glutamatergic synapse; occurs in hippocampal formation) PMID:14642282
- Tspan7 (tetraspanin 7): involved in, IDA (occurs in hippocampal formation) PMID:22445342; IMP (occurs in hippocampal formation) PMID:22445342
- Rnf216 (ring finger protein 216): involved in, IDA (occurs in glutamatergic synapse; occurs in hippocampal formation) PMID:24945773; IMP (occurs in glutamatergic synapse; occurs in hippocampal formation) PMID:24945773
- Iqsec3 (IQ motif and Sec7 domain ArfGEF 3): involved in, IBA
- Akap5 (A-kinase anchoring protein 5): involved in, IDA (occurs in glutamatergic synapse; occurs in hippocampal formation) PMID:19169250; IMP (occurs in glutamatergic synapse; occurs in hippocampal formation) PMID:19169250
- Scrib (scribble planar cell polarity protein): involved in, IDA (occurs in glutamatergic synapse; occurs in hippocampal formation) PMID:25310985; IMP (occurs in glutamatergic synapse; occurs in hippocampal formation) PMID:25310985
- Mib2 (MIB E3 ubiquitin protein ligase 2): involved in, IDA (occurs in glutamatergic synapse; occurs in hippocampal formation) PMID:17962190
- Pick1 (protein interacting with PRKCA 1): involved in, IMP PMID:11466413; IDA (occurs in glutamatergic synapse; occurs in hippocampal formation) PMID:28855251; IEP (occurs in glutamatergic synapse; occurs in hippocampal formation) PMID:28855251; IMP (occurs in glutamatergic synapse; occurs in hippocampal formation) PMID:28855251

Genes annotated directly: involved in, ISO (16):
Nedd4l, Susd4, Arc, Atad1, Nrg1, Synj1, Pip5k1c, Syt17, Hip1, Efnb2, Cblb, Numb, Rnf220, Drd4, Rabep1, Lrp1

Genes annotated directly: involved in, IEA; ISO (5):
- Gsg1l (GSG1-like)
- Itgb3 (integrin subunit beta 3)
- Ncdn (neurochondrin)
- Ophn1 (oligophrenin 1)
- Vac14 (VAC14 component of PIKFYVE complex)

GO term: regulation of postsynaptic neurotransmitter receptor internalization
Any process that modulates the frequency, rate or extent of endocytosis of neurotransmitter receptor at the postsynapse.
Identifier: GO:0099149
Synonyms: regulation of postsynaptic neurotransmitter receptor endocytosis
Parent terms: is a regulation of receptor internalization; is a regulation of biological quality
Regulates: regulates postsynaptic neurotransmitter receptor internalization
